Organism: Homo sapiens
Source: Harmonizome dataset Pathway Commons Protein-Protein Interactions
Set type: interacting protein
Association: protein-protein associations from low-throughput or high-throughput protein-protein interaction data
Measurement: association by data aggregation

Genes (371):
RPN2, ASPH, ECSIT, COX5A, TECR, NDUFA13, ATP5PO, EPHX1, CHP1, NDUFS3, NDUFA5, PCBP2, RPS4X, AUP1, TUBB, CMC1, TNS2, CYB5R3, SLC3A2, TMEM33, TMX1, CCT5, MLF2, SURF1, GID8,
PHGDH, LIMS2, SPTLC1, LONP1, DNAJA2, VDAC1, COX14, ATP5PB, IMPDH2, CCDC124, SFXN4, RDH13, BAX, TMED2, RAB7A, SCO1, TAGLN2, RPL35, NOMO3, ATXN2L, SDHA, PARVA, LIMS1, RPLP1, PABPC1,
CLTA, CCT3, PGRMC2, BSG, CEPT1, KRTCAP2, DNAJC7, ATP1B3, STAT3, MAIP1, CYB5B, TIMMDC1, COX17, COX11, TUBB4B, ATP5MG, GTF3C5, CCDC47, SLC25A4, MMS19, TM9SF2, IMMT, TNPO3, TOMM22, RPL19,
POLR2B, SLC25A13, HSP90AA1, SYNGR1, PGRMC1, ATP1A1, PHB2, RBBP7, LETM1, TRAFD1, COX16, HNRNPDL, USP7, DHRS7B, RPL36, TIMM21, RPL23A, TMEM177, C1QBP, SYNJ2BP, RAB11A, GIGYF1, HAUS5, ACOT8, COX7B,
PHB1, SLC25A11, TUBB3, NDUFAF3, HNRNPD, TUBB6, CDIPT, SV2A, COXFA4, RPL26, MAGED1, TIMM50, HSP90AB1, ATP5F1A, XPO1, EIF4A1, ST13, SLC25A3, SSR1, RPL3, RPL7, SMIM20, RPN1, ATP5PD, GTF3C3,
LMAN1, WDR6, TMED10, BCAP31, MLLT11, HNRNPM, UQCRC2, CAD, VIM, SEC22B, ACTB, SEC61A1, RANBP1, DNAJC11, OMA1, ATXN10, RHOT1, SLC25A5, STOML2, GNB3, C3, COX4I1, EEF1B2, PSMD2, PCBP1,
RAD23A, AKAP8L, ATAD3A, SCO2, FAM186B, LYPLAL1, ELOB, ABHD12, RPL29, PRKDC, IRAK1, CLN6, DPM1, SACM1L, VAT1, ENO3, AIFM1, TCP1, PPP2R5C, SNRPF, FANCI, PARP1, COA1, LRPPRC, ARCN1,
EMD, ALG1, NDUFAF1, VAMP3, DHRS7, COX15, OSBPL8, ILK, ATP5PF, CHCHD6, RAB5C, SSR3, PPP2CB, HNRNPK, ATP5MK, SLC1A5, CCT2, SCAMP3, SDF4, RPL23, RPL21, RUVBL1, XPO5, SLC37A4, ELOC,
YBX1, LMAN2, CHCHD3, RHOT2, ZNF568, TOMM70, TFRC, CCDC85C, HSD17B12, RCN2, TUBB4A, CLPP, RAB1B, MARS1, TARS2, ZNG1F, CCT6A, MAVS, POLDIP2, RPL5, NUCLEOLIN, ACACA, PSMD6, NUP205, VKORC1,
CCT8, TIMM23, FKBP8, TRABD, CCT7, OCIAD2, SLC25A1, RAB6A, UBE2C, YWHAZ, RFT1, MAD2L1, SLC25A18, PCYOX1, FANCD2, HACD3, SRPRB, YWHAB, NDUFS7, ATP5MF, NDUFA8, PARVB, RPL15, CLPX, TMEM70,
RPL18, MTA2, ECPAS, PCNA, SLC16A1, TNPO2, SEC61B, CPT2, SLC25A12, TMEM109, COA3, TIMM10, HADHB, CANX, POLR2H, ESYT2, NDUFC2, ABCE1, GCN1, LPCAT1, ERLIN2, BAG2, DAD1, RPLP2, SMC4,
NIPSNAP1, TMEM205, FAM162A, UFL1, XPOT, VAPA, ARL8A, HACL2, BZW1, SERBP1, NAP1L1, LAMP1, KPNB1, VDAC2, TUBB2A, DHCR7, CLPB, AURKB, EIF2S1, RSU1, EPRS1, EEF1G, RPL12, COX7A2, FASN,
DNAJB1, ZMPSTE24, NDUFAF4, RPL22, XRCC5, M6PR, RPL13, SKP1, TTC1, RAB21, CNNM3, DNAJA1, PPP2R1B, MYL12B, COX6B1, RPL27, PTRH2, HSPBP1, RPL4, GLUD1, HADHA, COX6C, RPSA, SLC25A6, RPS27,
RANBP9, APP, TMEM223, SLC25A10, DNAJA4, MAGEA11, ATP5F1D, PPP6C, ATP5F1C, CCT4, PPP2R1A, RPL17, RPL6, ATP2A2, AFG3L2, CALM1, RPS14, RAB14, RAB10, RPS6, SFXN1, SSR4, ALYREF, RBBP4, RPS3A,
STUB1, YWHAE, RUVBL2, UBC, IRS4, RPL8, STAT2, RPS28, HSPA6, TRIM28, SRSF2, PFKP, IARS1, TXN, EEF2, HM13, UQCRC1, CSE1L, STIP1, KPNA2, RAF1

Gene list: PNKD
paroxysmal nonkinesigenic dyskinesia. This gene is thought to play a role in the regulation of myofibrillogenesis. Mutations in this gene have been associated with the movement disorder paroxysmal non-kinesigenic dyskinesia. Alternative splicing results in multiple transcript variants. [provided by RefSeq, Mar 2010] (NCBI Entrez Gene Database, 25953)
Link: http://www.ncbi.nlm.nih.gov/gene/25953
